Organism: Homo sapiens
Source: Gene Ontology annotations
Aspect: cellular component
Evidence codes: IBA biological aspect of ancestor; IDA direct assay; IEA electronic annotation; NAS non-traceable author statement; TAS traceable author statement

Genes annotated directly (14):
- TUBG1 (tubulin gamma 1): part of, NAS PMID:39321809; TAS PMID:9566969; IEA
- MZT2A (mitotic spindle organizing protein 2A): part of, NAS PMID:39321809
- MZT2B (mitotic spindle organizing protein 2B): part of, NAS PMID:39321809
- TOPORS (TOP1 binding arginine/serine rich protein, E3 ubiquitin ligase): part of, IDA (existence overlaps mitotic G1 phase; existence overlaps mitotic S phase; existence overlaps mitotic G2 phase) PMID:21159800
- MZT1 (mitotic spindle organizing protein 1): part of, NAS PMID:39321809
- BLOC1S2 (biogenesis of lysosomal organelles complex 1 subunit 2): part of, IDA PMID:15381421; IBA
- TUBGCP6 (tubulin gamma complex component 6): part of, NAS PMID:39321809; IBA
- TUBGCP4 (tubulin gamma complex component 4): part of, NAS PMID:39321809; IBA
- TUBGCP3 (tubulin gamma complex component 3): part of, NAS PMID:39321809; IBA
- TUBGCP2 (tubulin gamma complex component 2): part of, NAS PMID:39321809; IBA
- MARK4 (microtubule affinity regulating kinase 4): part of, IDA (part of centrosome) PMID:25123532
- TUBG2 (tubulin gamma 2): part of, IEA
- ACTB (actin beta): part of, NAS PMID:39321809
- TUBGCP5 (tubulin gamma complex component 5): part of, NAS PMID:39321809; IBA

Further genes annotated to more specific terms (4):
CPAP, CDK5RAP2, NME7, BRCA1

GO term: gamma-tubulin complex
A multiprotein complex composed of gamma-tubulin and other non-tubulin proteins. Gamma-tubulin complexes are localized to microtubule organizing centers, and play an important role in the nucleation of microtubules. The number and complexity of non-tubulin proteins associated with these complexes varies between species.
Identifier: GO:0000930
Parent terms: is a protein-containing complex; part of microtubule organizing center
Child terms with annotated genes: gamma-tubulin ring complex (11); gamma-tubulin small complex (1)
